Relations of Homo sapiens UBE2F in MSigDB transcription factor motif sets, through Pathway Commons

UBE2F has its expression controlled by ELK1; ETS1; GABPA; GABPB1; GABPB2; GATA1; LEF1; PAX4; SP1; TCF3.